microRNA set: NONHSAG026052
Species: Homo sapiens
Database: miEAA, NPInter mature

microRNAs (6):
- hsa-miR-216a-3p
- hsa-miR-27b-3p
- hsa-miR-296-3p
- hsa-miR-338-3p
- hsa-miR-342-3p
- hsa-miR-615-3p
